axonal transport of mitochondrion
Homo sapiens, Harmonizome dataset GO Biological Process Annotations 2025

Link: http://amigo.geneontology.org/amigo/term/GO:0019896
Set type: biological process
Association: gene-biological process associations from curated gene annotations
Measurement: association by literature curation

Genes (10):
ACTR10, HDAC6, HIF1A, HSBP1, MAPT, MED12, MGARP, NEFL, SPAST, SYBU
